ICD10:M797
Homo sapiens, DISEASES (Jensen lab), knowledge channel; confidence from 1 to 5

Genes annotated directly: confidence 5, MedlinePlus (5):
- ADRB2 (adrenoceptor beta 2)
- COMT (catechol-O-methyltransferase)
- HTR2A (5-hydroxytryptamine receptor 2A)
- SLC6A4 (solute carrier family 6 member 4)
- TAAR1 (trace amine associated receptor 1)
